NFIA (nuclear factor I A)
Homo sapiens, ChEA3 tissue library, urinary

Content: genes co-expressed with the factor in samples of this tissue

Co-expressed genes (300):
SOX5, EBF1, NCOA1, ZBTB20, UBR3, CDC42BPA, ZEB2, RUNX1T1, B3GALT2, GAB1, MBD5, NFIB, ROCK2, PPP1R12B, CCDC141, MBNL1, SLMAP, DMD, ANGPTL1, RALGAPA1, CREBRF, TNRC6B, SMARCA2, DNM3, ITPR1,
RBMS3, TMOD2, KANSL1L, ANKRD44, TBC1D19, RSBN1, EVI5, ASH1L, SH3D19, RP11-275F13.3, SCAPER, BAZ2B, TLK1, GREM2, RP11-358D17.1, ATAD2B, CNTNAP5, ZNF106, PIK3CA, SORBS1, INO80D, P2RY13, BRD10, SLC6A20, SCN7A,
SYNPO2, RUFY3, SLC38A11, NR3C2, ZNF148, PPP1R12A, MYOM1, KCNAB1, AC024560.3, SCML4, AKAP6, AC011242.5, USF3, HPGDS, PURA, ANKRD17, TBCK, PSMD8P1, CLASP1, CCKAR, CD40LG, BMPR2, SPATA6, EPS15, CLOCK,
SETD2, CD180, VSTM2A, BNC2, P2RY14, FOXP1, CD302, EPC2, SNX27, RGL1, SYT2, STIM2, SPARCL1, ABCA8, NIPBL, VPS54, PTPN4, HTR3B, RPL5P4, CDH19, RP11-512F24.1, TNRC6C, RAPGEF4, RORA, ABCA10,
EPHA3, PDE4D, BLTP1, GIGYF2, AKR7L, ATXN7L1, CNOT4, MYO9A, FMO6P, RP11-52I18.1, DHFR2, KIDINS220, PMP2, CADPS, CC2D2A, NECTIN4-AS1, RP11-144C15.1, CPEB3, RP11-176H8.1, HYCC2, TXLNB, NPM1P37, WDFY3, TAPT1, PPARGC1A,
NBEA, CRBN, RP11-668G10.2, IGSF10, HDAC4, ATXN7, GAPDHP47, MED28P3, NSRP1P1, PYHIN1, LPP, AKR1B10P2, ABI3BP, HSP90AA5P, FAM133DP, KLHL20, CTLA4, PCDHGA5, FAM177B, PNPT1P1, RP11-327P2.7, ZNF233, IL5RA, PDZRN3, ACADL,
FASLG, BTNL8, TSGA10, DDR2, RP11-177C12.4, RP11-548H18.2, ARID4A, SLC9A9, LRRTM2, ATP5MGL, CDC42P6, CASQ2, NHSL2, WDR7, EPC1, RP11-548K12.1, MEF2C, SSX7, CHD9, ATF2, CYP20A1, MBNL2, RP11-16E23.4, CPEB4, UBR1,
LDLRAD4, GASK1A, FILIP1L, MYOCD, SOS1, FAM180B, XYLB, SPATA2P1, SCB-64M4.1, MOGAT1, RPL7P11, BBX, RP11-795J1.2, RP5-1198O20.5, TMEM131, EIF4E3, ZNF407, RP11-457K10.2, CSRNP3, DMXL1, MAGI3, RP11-712B9.6, RP13-1056D16.2, PDCD6IPP1, MS4A2,
RP11-293A21.2, SGCD, RCVRN, TRARG1, PRSS48, HERC1, SSX5, KRT26, TNRC6A, QTMAN, SENP7, PTCH1, ERBIN, C10orf53, TACR1, TOGARAM1, AC007899.3, ANXA13, RP11-430H12.2, MAP3K2, NBEAL1, NR1I2, RP11-10L12.2, SEC63P1, RP11-112L18.1,
RPL23AP22, LDB3, KMT2E, DOCK10, TRAF3IP3, ATXN1, TRIP12, GVINP1, ZBED6, AL596220.1, GCC2, PRKAR1AP1, MKLN1, CX3CR1, CPED1, CYBRD1, GPR21, PLN, RPL7P14, AC004980.9, LRP2BP, GOLGA2P11, FOXP2, RP11-157L3.11, KMT2C,
WWP1, AC138517.6, FKBP1AP2, RP5-1052I5.2, DENND1B, CTD-2179L22.1, KCND3, RP4-592A1.2, TMEM14EP, BCAS2P2, PRDM6, KMT2A, RP11-673E1.3, DGKG, KCTD9P5, SERBP1P3, SLC8A1, RPL7L1P10, TTN, CNOT6L, USP34, TAC4, CCN5, TAOK3, PNRC1,
CDC73, RGPD1, RPL23AP35, LRRC25, ARHGAP15, RP4-682C21.2, CUL3, PKP4, TNS1, PIAS1, ECM2, HIPK1, DPYD, GRIA1, WNT2B, IRAK1BP1, BICRAL, MAPK10, POGLUT2P1, PID1, ASXL2, GSTM5, DIPK1C, RCOR3, RNPC3
